Set: positive regulation of programmed cell death (GO:0043068)
Species: Drosophila melanogaster
Database: FlyEnrichr library GO Biological Process GeneRIF
Set type: genes linked to the term through PubMed papers that mention both

Genes (16):
14-3-3epsilon, 192347, Buffy, Cdk1, CycG, Debcl, Diap1, EcR, how, mib2, Nf-YB, p115, Stat92E, TBPH, mTor, TrpA1
